# WEE1

Organism: Homo sapiens
Source: miEAA, miRTarBase mature

microRNAs (180):
hsa-miR-374c-5p, hsa-miR-6505-5p, hsa-miR-655-3p, hsa-miR-1253, hsa-miR-206, hsa-miR-4255, hsa-miR-744-3p, hsa-miR-6126, hsa-miR-548ae-3p, hsa-miR-7106-3p, hsa-miR-372-3p, hsa-miR-4768-3p, hsa-miR-10a-5p, hsa-miR-548am-3p, hsa-miR-8485, hsa-miR-4478, hsa-miR-4433a-3p, hsa-miR-130b-5p, hsa-miR-4457, hsa-miR-548aj-3p, hsa-miR-520c-3p, hsa-miR-4779, hsa-miR-607, hsa-miR-577, hsa-miR-4716-3p,
hsa-miR-6882-5p, hsa-miR-27a-3p, hsa-miR-6864-5p, hsa-miR-520b-3p, hsa-miR-1323, hsa-miR-4647, hsa-miR-875-5p, hsa-miR-300, hsa-miR-15b-5p, hsa-miR-520d-5p, hsa-miR-195-5p, hsa-miR-6825-5p, hsa-miR-877-3p, hsa-miR-302a-3p, hsa-miR-526b-3p, hsa-miR-921, hsa-miR-3163, hsa-miR-130a-5p, hsa-miR-15a-5p, hsa-miR-524-5p, hsa-miR-4668-5p, hsa-miR-4528, hsa-miR-20b-5p, hsa-miR-3655, hsa-miR-4723-5p,
hsa-miR-8077, hsa-miR-6838-5p, hsa-let-7f-1-3p, hsa-miR-5010-3p, hsa-miR-3190-5p, hsa-miR-6729-3p, hsa-miR-1267, hsa-miR-513b-5p, hsa-miR-92a-3p, hsa-miR-520e-3p, hsa-miR-16-5p, hsa-miR-7111-5p, hsa-miR-4493, hsa-miR-4662b, hsa-miR-302e, hsa-miR-373-3p, hsa-miR-548ah-3p, hsa-miR-194-3p, hsa-miR-129-5p, hsa-miR-520h, hsa-let-7b-3p, hsa-miR-3622a-3p, hsa-miR-1179, hsa-miR-3606-5p, hsa-miR-302d-3p,
hsa-miR-1-5p, hsa-miR-34b-3p, hsa-miR-4668-3p, hsa-miR-20a-5p, hsa-miR-4524b-5p, hsa-miR-580-3p, hsa-miR-93-5p, hsa-miR-7157-5p, hsa-miR-186-5p, hsa-miR-548j-3p, hsa-miR-125b-2-3p, hsa-miR-7162-3p, hsa-miR-497-5p, hsa-miR-513b-3p, hsa-miR-6794-5p, hsa-miR-6770-5p, hsa-miR-5681a, hsa-miR-5011-5p, hsa-miR-374b-3p, hsa-miR-605-5p, hsa-miR-367-5p, hsa-miR-26a-5p, hsa-miR-1277-5p, hsa-miR-1249-5p, hsa-miR-6881-3p,
hsa-miR-519d-3p, hsa-miR-4423-5p, hsa-miR-221-3p, hsa-miR-548s, hsa-miR-6812-3p, hsa-miR-1283, hsa-miR-103a-3p, hsa-miR-23c, hsa-miR-646, hsa-miR-4524a-5p, hsa-miR-3622b-3p, hsa-miR-424-5p, hsa-miR-6891-5p, hsa-miR-23a-3p, hsa-miR-6883-3p, hsa-miR-520g-3p, hsa-miR-6768-5p, hsa-miR-3926, hsa-miR-3529-3p, hsa-miR-27b-3p, hsa-miR-302b-3p, hsa-miR-17-5p, hsa-miR-548o-3p, hsa-miR-484, hsa-miR-5698,
hsa-miR-613, hsa-miR-216a-3p, hsa-miR-302c-3p, hsa-miR-8055, hsa-miR-3681-3p, hsa-miR-3127-5p, hsa-miR-140-3p, hsa-miR-4310, hsa-miR-6869-5p, hsa-miR-3929, hsa-miR-124-5p, hsa-miR-6870-5p, hsa-miR-3611, hsa-miR-548aq-3p, hsa-miR-924, hsa-miR-130b-3p, hsa-miR-520a-3p, hsa-miR-545-3p, hsa-miR-6799-5p, hsa-miR-106b-5p, hsa-miR-4654, hsa-miR-4786-5p, hsa-let-7a-3p, hsa-miR-758-3p, hsa-miR-6501-5p,
hsa-miR-381-3p, hsa-miR-15b-3p, hsa-miR-4426, hsa-miR-6797-5p, hsa-miR-19b-3p, hsa-miR-1284, hsa-miR-190a-3p, hsa-miR-520d-3p, hsa-miR-544b, hsa-miR-3613-3p, hsa-miR-6798-5p, hsa-miR-4294, hsa-miR-4666a-3p, hsa-miR-548x-3p, hsa-miR-98-3p, hsa-miR-106a-5p, hsa-miR-605-3p, hsa-miR-627-5p, hsa-miR-23b-3p, hsa-miR-4769-5p, hsa-miR-155-5p, hsa-miR-454-5p, hsa-miR-128-3p, hsa-miR-2113, hsa-miR-6512-5p,
hsa-miR-3120-3p, hsa-miR-1-3p, hsa-miR-3173-3p, hsa-miR-890, hsa-miR-503-5p
